Elevated expression in kidney (tissue)
Homo sapiens, Human Protein Atlas

Genes (459):
- LY6L: (group enriched, 2.2 nTPM)
- SIM2: (group enriched, 64.0 nTPM)
- SLC17A1: (group enriched, 157.7 nTPM)
- PKLR: (tissue enhanced, 23.5 nTPM)
- CYP27B1: (tissue enhanced, 18.6 nTPM)
- FRMD1 (FERM domain containing 1): (tissue enhanced, 5.5 nTPM)
- RIPPLY1: (tissue enhanced, 2.8 nTPM)
- CYP24A1 (cytochrome P450 family 24 subfamily A member 1): (group enriched, 31.6 nTPM)
- HMX2: (group enriched, 1.8 nTPM)
- TCN2: (tissue enhanced, 108.1 nTPM)
- MYO3B: (tissue enhanced, 4.9 nTPM)
- SMIM34: (tissue enhanced, 6.5 nTPM)
- TRABD2B: (tissue enhanced, 15.0 nTPM)
- RIDA: (group enriched, 462.4 nTPM)
- TMEM37: (tissue enhanced, 94.3 nTPM)
- HPN: (tissue enhanced, 197.5 nTPM)
- KCNK5: (tissue enhanced, 34.0 nTPM)
- SLC22A2: (tissue enriched, 143.6 nTPM)
- SLC23A1: (group enriched, 37.5 nTPM)
- EHHADH: (group enriched, 134.7 nTPM)
- HOXB6: (tissue enhanced, 57.8 nTPM)
- CLEC18A: (group enriched, 27.1 nTPM)
- REN: (tissue enriched, 134.7 nTPM)
- SLC6A19: (group enriched, 82.9 nTPM)
- CTXN3: (tissue enhanced, 74.4 nTPM)
- SCIN: (tissue enhanced, 44.0 nTPM)
- KCNJ16: (group enriched, 182.2 nTPM)
- RENBP: (tissue enhanced, 42.7 nTPM)
- ARMH4: (tissue enhanced, 7.8 nTPM)
- EXOC3L2: (tissue enhanced, 20.6 nTPM)
- MTNR1A: (tissue enhanced, 1.7 nTPM)
- ESM1: (tissue enhanced, 18.6 nTPM)
- GLOD5: (group enriched, 10.4 nTPM)
- PTGER3: (tissue enhanced, 75.4 nTPM)
- MRPS6: (tissue enhanced, 308.2 nTPM)
- ATP6V0D2 (ATPase H+ transporting V0 subunit d2): (tissue enriched, 56.4 nTPM)
- NAT8B: (group enriched, 32.6 nTPM)
- SLCO4C1: (tissue enriched, 38.8 nTPM)
- SLC13A3 (solute carrier family 13 member 3): (tissue enriched, 379.8 nTPM)
- ATP6V0A4: (group enriched, 59.4 nTPM)
- GPAT3: (tissue enhanced, 82.6 nTPM)
- FMO1: (tissue enriched, 185.7 nTPM)
- SMIM32: (group enriched, 47.9 nTPM)
- KMO: (group enriched, 29.3 nTPM)
- KLRG2: (tissue enhanced, 4.7 nTPM)
- RIPOR3: (tissue enhanced, 40.3 nTPM)
- ACAT1: (tissue enhanced, 580.7 nTPM)
- KCNK10: (tissue enhanced, 2.2 nTPM)
- UGT3A1: (group enriched, 47.6 nTPM)
- CLEC18B: (tissue enriched, 30.0 nTPM)
- SLC16A9: (tissue enhanced, 178.4 nTPM)
- KCNH6: (tissue enhanced, 6.7 nTPM)
- TFEC: (tissue enhanced, 19.1 nTPM)
- INSRR: (tissue enhanced, 3.8 nTPM)
- UGT1A6: (group enriched, 66.4 nTPM)
- SFXN2: (tissue enhanced, 16.7 nTPM)
- HELT: (tissue enhanced, 1.6 nTPM)
- VAV3: (tissue enhanced, 78.4 nTPM)
- SLC12A1: (tissue enriched, 664.4 nTPM)
- DAO: (group enriched, 84.2 nTPM)
- SLC34A1: (tissue enriched, 145.2 nTPM)
- CLCNKB: (group enriched, 125.4 nTPM)
- HOXB5: (tissue enhanced, 33.0 nTPM)
- CGNL1: (tissue enhanced, 63.8 nTPM)
- MUC1: (tissue enhanced, 416.9 nTPM)
- RAB17: (tissue enhanced, 77.4 nTPM)
- HOXA9 (homeobox A9): (tissue enhanced, 27.0 nTPM)
- SSTR5: (tissue enhanced, 3.9 nTPM)
- GGH: (tissue enhanced, 117.3 nTPM)
- MEGF11: (group enriched, 7.0 nTPM)
- PRODH2: (group enriched, 154.3 nTPM)
- SLC6A12: (group enriched, 19.7 nTPM)
- SLC37A4 (solute carrier family 37 member 4): (tissue enhanced, 47.5 nTPM)
- DDC (dopa decarboxylase): (tissue enhanced, 294.0 nTPM)
- TRIM15: (group enriched, 6.7 nTPM)
- DUSP9: (group enriched, 52.1 nTPM)
- C1QL1: (tissue enhanced, 17.1 nTPM)
- RNF152: (tissue enhanced, 52.8 nTPM)
- KIFC3: (tissue enhanced, 168.1 nTPM)
- PTGER1: (tissue enriched, 26.2 nTPM)
- GPX3: (tissue enhanced, 10500.8 nTPM)
- TMEM52B: (tissue enriched, 105.7 nTPM)
- SLC5A2: (tissue enriched, 52.2 nTPM)
- GAL3ST1: (group enriched, 22.2 nTPM)
- FAM167B: (tissue enhanced, 44.4 nTPM)
- SUCNR1: (tissue enriched, 37.3 nTPM)
- PAH: (group enriched, 463.6 nTPM)
- ALDH6A1: (group enriched, 353.5 nTPM)
- SLC7A7: (tissue enhanced, 253.4 nTPM)
- ATP1B1: (tissue enhanced, 1376.9 nTPM)
- RBP5: (group enriched, 453.2 nTPM)
- FXYD4: (tissue enriched, 300.9 nTPM)
- FOXI1: (tissue enhanced, 36.0 nTPM)
- STK32B: (tissue enhanced, 14.0 nTPM)
- GGACT: (tissue enriched, 67.5 nTPM)
- FGF9 (fibroblast growth factor 9): (tissue enhanced, 10.0 nTPM)
- ACMSD: (group enriched, 131.6 nTPM)
- SLC4A11: (group enriched, 75.8 nTPM)
- CDH16: (tissue enriched, 252.2 nTPM)
- CLEC18C: (tissue enriched, 15.1 nTPM)
- GCGR: (group enriched, 49.3 nTPM)
- SLC22A6: (tissue enriched, 183.7 nTPM)
- RALYL: (tissue enhanced, 17.9 nTPM)
- BSND: (group enriched, 3.8 nTPM)
- SLC6A18: (tissue enriched, 7.7 nTPM)
- TPMT: (tissue enhanced, 71.3 nTPM)
- NXPH2: (group enriched, 3.8 nTPM)
- FXYD6-FXYD2: (tissue enhanced, 6.8 nTPM)
- RNF212B: (tissue enriched, 24.2 nTPM)
- EMX1: (group enriched, 39.9 nTPM)
- BDH2: (tissue enhanced, 145.9 nTPM)
- BPHL: (tissue enhanced, 102.8 nTPM)
- CRYL1: (tissue enhanced, 307.7 nTPM)
- HOXD11 (homeobox D11): (tissue enhanced, 5.1 nTPM)
- ACOT6: (tissue enhanced, 3.4 nTPM)
- CMBL: (tissue enhanced, 156.9 nTPM)
- VEPH1: (tissue enhanced, 25.2 nTPM)
- HAO2: (group enriched, 283.1 nTPM)
- OGDHL: (tissue enhanced, 113.8 nTPM)
- ALX1: (tissue enhanced, 7.1 nTPM)
- FAHD1: (tissue enhanced, 69.0 nTPM)
- CLDN19: (tissue enhanced, 42.4 nTPM)
- SMCO3: (tissue enhanced, 2.8 nTPM)
- QRFPR: (tissue enhanced, 1.0 nTPM)
- ACY1: (group enriched, 420.7 nTPM)
- TINAG: (tissue enriched, 102.8 nTPM)
- GSTA1: (tissue enhanced, 880.2 nTPM)
- ABCC6 (ATP binding cassette subfamily C member 6): (tissue enhanced, 21.7 nTPM)
- HGD: (group enriched, 186.7 nTPM)
- POU5F1: (tissue enhanced, 16.8 nTPM)
- HOXB8: (tissue enhanced, 33.0 nTPM)
- CLCNKA: (tissue enriched, 332.4 nTPM)
- IRX1: (tissue enhanced, 23.2 nTPM)
- APELA (apelin receptor early endogenous ligand): (tissue enhanced, 2.0 nTPM)
- GSTA2: (group enriched, 649.1 nTPM)
- DPYS (dihydropyrimidinase): (group enriched, 186.1 nTPM)
- RAB11FIP3: (tissue enhanced, 151.2 nTPM)
- GLYAT: (group enriched, 532.9 nTPM)
- ARHGAP24: (tissue enhanced, 93.2 nTPM)
- PAX2: (group enriched, 94.2 nTPM)
- PAQR5: (tissue enhanced, 49.3 nTPM)
- PDZK1IP1: (tissue enriched, 1034.4 nTPM)
- LGSN: (group enriched, 1.8 nTPM)
- OR2T10: (tissue enriched, 4.6 nTPM)
- CCDC150: (tissue enhanced, 2.4 nTPM)
- SLC23A3: (group enriched, 42.6 nTPM)
- ACAA1: (group enriched, 198.3 nTPM)
- TMEM213: (group enriched, 70.9 nTPM)
- GALM: (tissue enhanced, 112.0 nTPM)
- HAVCR1: (group enriched, 6.5 nTPM)
- UGT2A2: (group enriched, 5.8 nTPM)
- HSD11B2: (group enriched, 324.7 nTPM)
- SLC16A4: (tissue enriched, 115.8 nTPM)
- CALCR (calcitonin receptor): (tissue enhanced, 1.4 nTPM)
- ATP6V1B1 (ATPase H+ transporting V1 subunit B1): (group enriched, 128.7 nTPM)
- UMOD: (tissue enriched, 2126.7 nTPM)
- TSPAN12: (tissue enhanced, 85.5 nTPM)
- TMEM139: (tissue enhanced, 30.1 nTPM)
- CALB1: (tissue enhanced, 300.4 nTPM)
- CRIPTO: (tissue enhanced, 18.8 nTPM)
- ACY3: (group enriched, 55.1 nTPM)
- PCK2: (group enriched, 92.5 nTPM)
- FOXI2: (tissue enhanced, 2.8 nTPM)
- ASS1: (group enriched, 1200.9 nTPM)
- TLN2: (tissue enhanced, 35.3 nTPM)
- SMIM24: (group enriched, 785.7 nTPM)
- MRO: (tissue enhanced, 22.5 nTPM)
- TMEM171: (group enriched, 10.5 nTPM)
- CCNP: (group enriched, 5.7 nTPM)
- ADM2: (tissue enhanced, 7.7 nTPM)
- LOC128071545 (uncharacterized LOC128071545): (tissue enhanced, 2.2 nTPM)
- OCIAD2: (tissue enhanced, 144.9 nTPM)
- SUGCT: (tissue enhanced, 41.4 nTPM)
- AQP2: (group enriched, 450.4 nTPM)
- MELTF: (tissue enhanced, 37.8 nTPM)
- TSPAN1: (tissue enhanced, 233.4 nTPM)
- C3orf85: (tissue enhanced, 13.0 nTPM)
- DNASE1: (group enriched, 63.2 nTPM)
- SLC12A3: (tissue enriched, 94.2 nTPM)
- SSC4D: (tissue enhanced, 2.5 nTPM)
- THSD7A: (tissue enhanced, 7.0 nTPM)
- BICDL1: (tissue enhanced, 112.8 nTPM)
- PDZK1: (tissue enriched, 556.3 nTPM)
- KCNJ10: (tissue enhanced, 26.1 nTPM)
- HNF4A: (group enriched, 42.7 nTPM)
- TMEM61: (tissue enhanced, 16.1 nTPM)
- AK4: (tissue enhanced, 169.3 nTPM)
- PEPD: (tissue enhanced, 310.3 nTPM)
- FBP1: (tissue enhanced, 275.8 nTPM)
- MIOX: (tissue enriched, 653.9 nTPM)
- NPHS2: (tissue enriched, 244.9 nTPM)
- PTPRO: (tissue enhanced, 32.0 nTPM)
- SLC28A1: (group enriched, 46.6 nTPM)
- EGF: (group enriched, 102.9 nTPM)
- ACSM2B (acyl-CoA synthetase medium chain family member 2B): (group enriched, 386.3 nTPM)
- CCDC198: (tissue enhanced, 86.0 nTPM)
- CUBN: (tissue enriched, 131.1 nTPM)
- SIM1: (tissue enhanced, 9.2 nTPM)
- RASSF7: (tissue enhanced, 121.5 nTPM)
- UNC5CL: (group enriched, 54.2 nTPM)
- CYFIP2: (tissue enhanced, 130.8 nTPM)
- FREM2: (tissue enhanced, 7.2 nTPM)
- HOGA1: (tissue enhanced, 48.3 nTPM)
- ADGRF1: (group enriched, 27.1 nTPM)
- BBOX1: (group enriched, 436.5 nTPM)
- ACSF2: (tissue enhanced, 132.8 nTPM)
- SLC22A12: (tissue enriched, 103.6 nTPM)
- NOX4: (group enriched, 128.9 nTPM)
- AMN: (group enriched, 52.4 nTPM)
- SLC9A3: (tissue enhanced, 64.4 nTPM)
- AOC1: (group enriched, 127.7 nTPM)
- ACSM3: (tissue enhanced, 79.3 nTPM)
- SLC47A2: (group enriched, 61.3 nTPM)
- SLC22A11: (group enriched, 36.1 nTPM)
- GPC5 (glypican 5): (tissue enhanced, 6.8 nTPM)
- SULT1C2: (group enriched, 69.6 nTPM)
- CERKL: (tissue enhanced, 8.1 nTPM)
- CHDH: (tissue enhanced, 35.1 nTPM)
- FIGNL2: (tissue enhanced, 3.6 nTPM)
- FCAMR: (group enriched, 35.6 nTPM)
- VPS37D: (tissue enhanced, 12.5 nTPM)
- NHERF4: (group enriched, 17.8 nTPM)
- ENTPD5: (tissue enhanced, 88.8 nTPM)
- CYP4F2 (cytochrome P450 family 4 subfamily F member 2): (tissue enhanced, 38.2 nTPM)
- CDH9 (cadherin 9): (tissue enhanced, 5.4 nTPM)
- XPNPEP2: (group enriched, 145.6 nTPM)
- GALNT14: (tissue enhanced, 38.6 nTPM)
- SLC1A1: (tissue enhanced, 47.6 nTPM)
- PLA2G12B (phospholipase A2 group XIIB): (tissue enhanced, 13.4 nTPM)
- DDAH1: (tissue enhanced, 116.6 nTPM)
- MT1H: (tissue enhanced, 853.0 nTPM)
- DEPDC7: (group enriched, 18.2 nTPM)
- SHMT1: (tissue enhanced, 156.8 nTPM)
- MCCD1: (tissue enriched, 120.2 nTPM)
- SLC16A5: (tissue enhanced, 67.3 nTPM)
- GDA: (group enriched, 40.1 nTPM)
- UGT2A3: (group enriched, 19.9 nTPM)
- BKGD: (group enriched, 530.1 nTPM)
- SPP1: (tissue enhanced, 3270.9 nTPM)
- CYB5A: (tissue enhanced, 828.0 nTPM)
- MTARC2: (tissue enhanced, 123.2 nTPM)
- CDH6: (tissue enhanced, 13.8 nTPM)
- LYG1: (tissue enhanced, 22.5 nTPM)
- PCK1: (tissue enhanced, 403.6 nTPM)
- SLC16A12: (tissue enhanced, 79.4 nTPM)
- GK: (tissue enhanced, 98.4 nTPM)
- KCP: (tissue enriched, 18.2 nTPM)
- CYS1: (tissue enriched, 117.2 nTPM)
- ANKS4B (ankyrin repeat and sterile alpha motif domain containing 4B): (group enriched, 5.5 nTPM)
- SLC4A4: (tissue enhanced, 111.6 nTPM)
- RASSF4: (tissue enhanced, 76.5 nTPM)
- ENPP6: (group enriched, 28.6 nTPM)
- DMGDH (dimethylglycine dehydrogenase): (group enriched, 158.2 nTPM)
- ACOT4: (tissue enhanced, 14.0 nTPM)
- FRMD7: (tissue enhanced, 2.5 nTPM)
- SLC60A1: (group enriched, 62.3 nTPM)
- FUT6: (tissue enhanced, 32.8 nTPM)
- DIO1: (group enriched, 135.2 nTPM)
- DMRT2: (group enriched, 32.6 nTPM)
- NPL: (tissue enhanced, 42.4 nTPM)
- SLC13A2: (group enriched, 40.2 nTPM)
- RNF183: (tissue enhanced, 9.3 nTPM)
- TRPV5: (group enriched, 4.0 nTPM)
- NPHS1: (group enriched, 39.8 nTPM)
- KCNJ15: (tissue enhanced, 225.4 nTPM)
- HS6ST2: (tissue enhanced, 14.8 nTPM)
- SLC6A13: (group enriched, 142.8 nTPM)
- FAM131C: (group enriched, 19.0 nTPM)
- UPP2: (group enriched, 42.7 nTPM)
- NKAIN4: (group enriched, 53.5 nTPM)
- PSAT1: (tissue enhanced, 127.7 nTPM)
- TFCP2L1: (tissue enhanced, 46.2 nTPM)
- FXYD2: (tissue enriched, 3774.6 nTPM)
- HNF1B: (tissue enhanced, 67.4 nTPM)
- CYP4A11: (group enriched, 202.9 nTPM)
- TCF24: (tissue enhanced, 1.0 nTPM)
- PKHD1: (group enriched, 12.7 nTPM)
- SLC13A1: (tissue enriched, 76.4 nTPM)
- NEURL3: (group enriched, 15.2 nTPM)
- LHX1: (group enriched, 10.0 nTPM)
- SLC5A10: (tissue enriched, 38.9 nTPM)
- KCNE1: (group enriched, 3.9 nTPM)
- ENAM: (tissue enhanced, 8.4 nTPM)
- SLC47A1: (tissue enhanced, 93.6 nTPM)
- LDHB: (tissue enhanced, 1610.4 nTPM)
- GDF3: (tissue enriched, 4.3 nTPM)
- UGT2B7: (group enriched, 1212.8 nTPM)
- GDF15: (tissue enhanced, 328.4 nTPM)
- ALDH8A1: (group enriched, 67.2 nTPM)
- L2HGDH: (tissue enhanced, 18.3 nTPM)
- HNF1A: (group enriched, 8.1 nTPM)
- SALL1: (tissue enhanced, 31.7 nTPM)
- ARHGAP8: (tissue enhanced, 23.2 nTPM)
- CRYAA: (group enriched, 104.3 nTPM)
- GATM (glycine amidinotransferase): (group enriched, 1959.8 nTPM)
- ERLN: (tissue enhanced, 21.7 nTPM)
- NHLRC4: (tissue enhanced, 9.5 nTPM)
- GGT1: (tissue enhanced, 149.7 nTPM)
- TMEM106A: (tissue enhanced, 20.4 nTPM)
- SUCLG1: (tissue enhanced, 516.6 nTPM)
- DAB2: (tissue enhanced, 167.4 nTPM)
- FLRT3: (tissue enhanced, 21.7 nTPM)
- TMEM82: (tissue enhanced, 12.0 nTPM)
- SLC14A2: (tissue enhanced, 4.3 nTPM)
- GLYATL1: (group enriched, 130.7 nTPM)
- WNK4: (tissue enhanced, 41.5 nTPM)
- DCDC2: (tissue enhanced, 20.4 nTPM)
- MT1HL1: (tissue enhanced, 1.0 nTPM)
- SLC25A48: (group enriched, 6.9 nTPM)
- SLC7A13: (tissue enriched, 39.2 nTPM)
- FAM151A: (group enriched, 163.0 nTPM)
- DPEP1: (group enriched, 245.4 nTPM)
- CDC20B: (tissue enhanced, 1.0 nTPM)
- TSPAN33: (tissue enhanced, 46.7 nTPM)
- KLHDC7A: (tissue enhanced, 18.2 nTPM)
- NAT8: (tissue enriched, 683.0 nTPM)
- GBA3: (group enriched, 166.9 nTPM)
- LRRC19: (group enriched, 40.0 nTPM)
- CLDN2: (tissue enhanced, 154.2 nTPM)
- ARSL: (tissue enhanced, 34.2 nTPM)
- OTOGL: (group enriched, 4.8 nTPM)
- SMIM35: (tissue enhanced, 1.1 nTPM)
- TMEM207: (tissue enriched, 16.6 nTPM)
- SLC4A9: (tissue enriched, 36.8 nTPM)
- SLC39A5: (group enriched, 102.5 nTPM)
- SLC36A2: (group enriched, 63.0 nTPM)
- CLNK: (tissue enhanced, 6.1 nTPM)
- POU3F3: (group enriched, 43.4 nTPM)
- PIPOX: (group enriched, 136.1 nTPM)
- TMEM72: (group enriched, 76.7 nTPM)
- SLC5A12 (solute carrier family 5 member 12): (tissue enhanced, 160.2 nTPM)
- SLC17A3: (tissue enriched, 153.3 nTPM)
- SHISA3: (tissue enhanced, 19.3 nTPM)
- RAB29: (tissue enhanced, 68.2 nTPM)
- COL26A1: (tissue enhanced, 7.4 nTPM)
- ATOH7: (group enriched, 1.2 nTPM)
- AK4P3: (tissue enhanced, 1.1 nTPM)
- ESRRG: (tissue enhanced, 27.1 nTPM)
- ACAD11: (group enriched, 60.1 nTPM)
- PBLD: (group enriched, 251.7 nTPM)
- DHDH: (group enriched, 16.8 nTPM)
- ENPEP: (tissue enhanced, 84.1 nTPM)
- FAM24B: (tissue enhanced, 15.1 nTPM)
- PAX8: (group enriched, 241.1 nTPM)
- ALDH4A1: (tissue enhanced, 204.2 nTPM)
- TMEM176A: (group enriched, 351.8 nTPM)
- RGL3: (tissue enhanced, 42.1 nTPM)
- ATP6V1G3: (tissue enriched, 65.6 nTPM)
- RAP1GAP: (tissue enhanced, 179.1 nTPM)
- ARSF: (tissue enhanced, 7.1 nTPM)
- CLDN16: (tissue enriched, 59.3 nTPM)
- KRTAP5-8: (group enriched, 5.7 nTPM)
- NELL1: (tissue enhanced, 15.5 nTPM)
- CRB2: (tissue enhanced, 5.3 nTPM)
- KHK: (group enriched, 101.4 nTPM)
- NPR3: (tissue enhanced, 100.5 nTPM)
- ENSG00000260272: (tissue enhanced, 1.4 nTPM)
- NTNG1: (tissue enhanced, 8.3 nTPM)
- PARD6B: (tissue enhanced, 15.0 nTPM)
- AGMAT: (group enriched, 125.0 nTPM)
- HECW1: (tissue enhanced, 7.3 nTPM)
- ENSG00000284057: (tissue enhanced, 8.9 nTPM)
- ACE2: (tissue enhanced, 82.4 nTPM)
- LRP2: (tissue enhanced, 32.5 nTPM)
- LAMA1: (tissue enhanced, 3.1 nTPM)
- TRIM6 (tripartite motif containing 6): (tissue enhanced, 19.5 nTPM)
- SMIM5: (tissue enhanced, 32.7 nTPM)
- AVPR2: (tissue enhanced, 12.5 nTPM)
- SLC2A9 (solute carrier family 2 member 9): (tissue enhanced, 27.3 nTPM)
- KL: (group enriched, 120.2 nTPM)
- CRYZ: (tissue enhanced, 308.8 nTPM)
- MT1F: (tissue enhanced, 661.3 nTPM)
- PANK1: (tissue enhanced, 42.5 nTPM)
- HOXD10: (tissue enhanced, 24.2 nTPM)
- SPAG5: (tissue enhanced, 37.6 nTPM)
- WDR72: (tissue enhanced, 98.7 nTPM)
- FMO4: (group enriched, 45.3 nTPM)
- ASPA: (tissue enhanced, 35.6 nTPM)
- ENSG00000275163: (group enriched, 1.4 nTPM)
- PLAU: (tissue enhanced, 93.0 nTPM)
- GLS: (tissue enhanced, 144.3 nTPM)
- GRB7: (tissue enhanced, 59.1 nTPM)
- AMACR: (tissue enhanced, 124.7 nTPM)
- CLRN3: (group enriched, 40.9 nTPM)
- BHMT2: (group enriched, 310.9 nTPM)
- BAIAP2L2: (group enriched, 36.3 nTPM)
- C1QTNF12: (tissue enhanced, 3.5 nTPM)
- SLC7A9 (solute carrier family 7 member 9): (group enriched, 63.7 nTPM)
- HOXD9: (tissue enhanced, 49.0 nTPM)
- BCAM: (tissue enhanced, 339.1 nTPM)
- MEI4: (tissue enhanced, 3.9 nTPM)
- CLCN5 (Cl-/H+ antiporter 5): (group enriched, 43.1 nTPM)
- RANBP3L: (tissue enhanced, 25.9 nTPM)
- SLC3A1: (tissue enhanced, 604.7 nTPM)
- HOXC10: (tissue enhanced, 27.7 nTPM)
- GIPC2: (tissue enhanced, 38.7 nTPM)
- TRIM10 (tripartite motif containing 10): (tissue enhanced, 2.0 nTPM)
- ETNK2: (tissue enhanced, 100.2 nTPM)
- TMEM174: (tissue enriched, 143.0 nTPM)
- ERICH4: (group enriched, 15.4 nTPM)
- MISP3: (tissue enhanced, 14.9 nTPM)
- SALL3: (group enriched, 2.8 nTPM)
- SLC22A13: (tissue enriched, 8.4 nTPM)
- SLC22A24: (tissue enriched, 4.1 nTPM)
- USH1C: (tissue enhanced, 50.5 nTPM)
- FBN3: (tissue enhanced, 2.3 nTPM)
- ACSM2A: (group enriched, 258.7 nTPM)
- SGK2: (tissue enhanced, 76.6 nTPM)
- SLC14A1: (tissue enhanced, 46.4 nTPM)
- SCNN1G: (tissue enhanced, 39.6 nTPM)
- GALNT11: (group enriched, 213.9 nTPM)
- ASB9: (tissue enhanced, 15.7 nTPM)
- G6PC1: (group enriched, 70.0 nTPM)
- FRG2C: (tissue enhanced, 1.4 nTPM)
- TM7SF3: (tissue enhanced, 239.2 nTPM)
- GGTLC3: (group enriched, 11.5 nTPM)
- ASPDH: (tissue enhanced, 38.2 nTPM)
- PLPPR1: (group enriched, 14.6 nTPM)
- TMEM252: (group enriched, 33.3 nTPM)
- PODXL: (tissue enhanced, 130.6 nTPM)
- CA12: (tissue enhanced, 271.0 nTPM)
- SPMIP1: (tissue enhanced, 12.3 nTPM)
- PALM3: (tissue enhanced, 44.9 nTPM)
- AIF1L (allograft inflammatory factor 1 like): (tissue enhanced, 358.0 nTPM)
- MT1G: (tissue enhanced, 3503.8 nTPM)
- KCNJ1: (tissue enriched, 184.8 nTPM)
- HOXB9: (tissue enhanced, 22.0 nTPM)
- SLC27A2: (tissue enhanced, 147.1 nTPM)
- PTH1R: (tissue enriched, 583.6 nTPM)
- ESRRB (estrogen related receptor beta): (group enriched, 15.2 nTPM)
- CLDN10: (tissue enhanced, 73.2 nTPM)
- MUC20 (mucin 20, cell surface associated): (tissue enhanced, 51.4 nTPM)
- LGALS2: (tissue enhanced, 142.2 nTPM)
- ZYG11A: (tissue enhanced, 2.7 nTPM)
- SLC22A8: (group enriched, 312.8 nTPM)
- CLTRN: (tissue enriched, 453.6 nTPM)
- CLDN8: (tissue enhanced, 64.7 nTPM)
- GLUD1: (group enriched, 265.0 nTPM)
- PTPRQ: (tissue enhanced, 7.8 nTPM)
- AGXT2: (group enriched, 194.0 nTPM)
- ALDOB: (group enriched, 6695.1 nTPM)
- ATP12A: (group enriched, 5.0 nTPM)
- MME: (tissue enhanced, 282.6 nTPM)
- RHBG: (tissue enhanced, 10.3 nTPM)
- MSRA: (tissue enhanced, 85.5 nTPM)
- AQP6: (tissue enriched, 47.5 nTPM)
- BICC1: (tissue enhanced, 26.8 nTPM)
- KIF12: (group enriched, 214.1 nTPM)
- UGT1A9: (group enriched, 428.4 nTPM)
- ABAT: (tissue enhanced, 124.5 nTPM)
- ALS2CL: (tissue enhanced, 31.5 nTPM)
- SLC5A8: (group enriched, 5.2 nTPM)
- IL33R: (group enriched, 116.5 nTPM)
- SLC5A3: (tissue enhanced, 27.1 nTPM)
- DEFB1: (group enriched, 2702.4 nTPM)
- BHMT: (group enriched, 727.4 nTPM)
- IL17RB: (group enriched, 55.8 nTPM)
- HOXD8: (tissue enhanced, 71.1 nTPM)
- SLC34A3: (tissue enhanced, 14.3 nTPM)
